Organism: Canis lupus familiaris
Source: Gene Ontology annotations
Aspect: molecular function
Evidence codes: IEA electronic annotation

Genes annotated directly (1):
- IL12RB1: contributes to, IEA

GO term: interleukin-12 receptor activity
Combining with interleukin-12 and transmitting the signal from one side of the membrane to the other to initiate a change in cell activity.
Identifier: GO:0016517
Synonyms: IL-12 receptor activity; IL-12R
Parent terms: is a cytokine receptor activity
